CXCR3-mediated signaling events
Mus musculus, NCI-Nature Pathway Interaction Database, Enrichment Map gene sets

Note: members projected from human orthologs

Genes (38):
Hras, Mapkap1, Pdpk1, Map2k3, Cxcl10, Akt1, Gnb1, Gnaz, Map2k1, Cxcl9, Rictor, Pf4, Cxcl13, Arrb1, Gnai3, Mtor, Dnm1, Mapk3, Src, Pik3cb, Kras, Mlst8, Ccl11, Gnai1, Map2k6,
Gnai2, Gnao1, Pik3ca, Cxcr3, Map2k2, Nras, Mapk14, Gng2, Cxcl11, Mapk11, Mapk1, Pik3r1, Raf1
